Disease: NEURODEVELOPMENTAL DISORDER WITH HYPOTONIA, FEEDING DIFFICULTIES, FACIAL DYSMORPHISM, AND BRAIN ABNORMALITIES
Species: Homo sapiens
Database: Rat Genome Database disease ontology annotations
Description: This disease is an autosomal recessive disorder characterized by poor overall growth apparent from infancy, global developmental delay with motor delay, and severely impaired intellectual development with poor or absent speech. Additional features include feeding difficulties, dysmorphic facies, variable congenital heart defects, and brain imaging abnormalities.
Identifier: DOID:9009113
Synonyms: NEDHFDB
Parent terms: is a Facies; is a Neurodevelopmental Disorders; is a Muscle Hypotonia; is a Nervous System Malformations
Evidence codes: IAGP association of genotype and phenotype

Genes annotated directly (1):
- WBP4 (WW domain binding protein 4): IAGP from OMIM; IAGP from ClinVar PMID:25741868
